microRNA set: Platelet-mediated interactions with vascular and circulating cells
Species: Homo sapiens
Database: miEAA, miRPathDB WikiPathways mature

microRNAs (9):
hsa-let-7g-3p, hsa-miR-106a-5p, hsa-miR-145-5p, hsa-miR-146a-5p, hsa-miR-200a-3p, hsa-miR-21-5p, hsa-miR-29b-3p, hsa-miR-422a, hsa-miR-630
